Structure: ABplappapp
Species: Caenorhabditis elegans
Database: WormBase anatomy annotations
Description: embryonic cell
Identifier: WBbt:0006324
Parent terms: is a embryonic cell

Genes expressed here (6):
- elt-6 (Transcription factor elt-6): WBPaper00004833
- nhr-2 (Nuclear hormone receptor family member nhr-2): uncertain, WBPaper00002779
- ten-1 (EGF-like domain-containing protein;Teneurin-1;Tox-GHH domain-containing protein): WBPaper00025239
- egl-18 (Putative transcription factor egl-18): WBPaper00004833
- hcp-3 (Histone H3-like centromeric protein hcp-3): uncertain, WBPaper00005281
- cye-1 (G1/S-specific cyclin-E): WBPaper00005708

Genes expressed here: WBPaper00040986 (11):
pal-1, sup-37, die-1, rbm-26, C25D7.10, nhr-49, ceh-41, zip-8, cdc-5L, ceh-43, myrf-2
